Set: short ribs
Species: Mus musculus (genes given as human orthologs)
Database: Harmonizome dataset MPO Gene-Phenotype Associations
Description: Reduced rib length. (Human Phenotype Ontology, HP_0000773)
Link: http://www.informatics.jax.org/searches/Phat.cgi?id=MP:0004672
Set type: phenotype
Association: gene-phenotype associations from phenotyping studies of knockout mice
Measurement: association by various assays depending on phenotype

Genes (25):
COL2A1, TBXT, IHH, MYF6, EVC2, SIK3, MYF5, FGFR3, MYOG, WDR19, WDR35, EVC, CHSY1, XYLT1, SMPD3, PTHLH, DYM, HOXC4, SOX5, BMP4, BPNT2, ANO6, POSTN, HOXA10, HOXC10
